GO term: endosome to lysosome transport
Species: Caenorhabditis elegans
Database: Gene Ontology annotations
Description: The directed movement of substances from endosomes to lysosomes.
Identifier: GO:0008333
Parent terms: is a lysosomal transport; is a vesicle-mediated transport
Child terms with annotated genes: endosome to lysosome transport via multivesicular body sorting pathway (3); neurotransmitter receptor transport, postsynaptic endosome to lysosome (1)
Aspect: biological process
Evidence codes: IBA biological aspect of ancestor; IMP mutant phenotype

Genes annotated directly (5):
- arl-8 (ADP-ribosylation factor-like protein 8B): involved in, IMP PMID:20484575
- rab-7 (Ras-related protein Rab-7a): involved in, IBA
- stam-1 (Signal transducing adapter molecule 1): involved in, IMP (causally upstream of protein catabolic process) PMID:17581863
- vps-18 (Vacuolar protein sorting-associated protein 18 homolog): involved in, IBA
- ZK632.12 (uncharacterized protein): involved in, IBA

Further genes annotated to more specific terms (4):
- tsg-101 (Tumor susceptibility gene 101 protein)
- apd-3 (AP-3 complex subunit delta;AP-3 complex subunit delta domain-containing protein)
- mvb-12 (Multivesicular body subunit 12A)
- sand-1 (Vacuolar fusion protein MON1 homolog)
